Organism: Homo sapiens
Source: Enrichr library Enrichr Users Contributed Lists 2020
Set type: gene lists contributed by users
Resource: https://maayanlab.cloud/Enrichr

Genes (228):
USP41P, BTG2, TSPAN32, SLC49A4, PLAC8, DGCR6, NCF1B, STARD10, CD81, CYP2S1, BMF, SELENOP, LEF1, KLRK1, PATJ, PLAUR, MYB, RASA3, GNA15, TFDP2, SLAMF6, NATD1, ABCA1, ITGB3, S1PR1,
CD55, ITIH5, GZMK, RNASE4, KCNIP2, CMPK2, IPCEF1, STK38, IFIT1B, COQ8A, RIPOR2, MTURN, SELL, SDCBP2, CACNB3, ARL11, DYRK1B, KIZ, IFIT3, NACC2, ARMCX6, RANBP10, JDP2, UST, GIMAP6,
CPM, GPR160, ARL5C, PRRT1, PRDM1, HIP1R, TMPRSS13, KLF3, SMPDL3B, NFE2, PAQR7, BCL6, WNT10B, SLC12A8, SCIMP, DAPL1, THEMIS2, CCR2, TRAT1, VPS37B, SLC5A11, TSPAN2, PLS1, KDM4D, TTC38,
WDR45, ABTB1, ACTN1, MRGPRE, TENT5C, ALCAM, SMPDL3A, POU6F1, ZC3H12D, KLC4, PECAM1, INPPL1, HSD17B11, IL7R, TRPC4AP, CAMK2N1, TMEM71, ITGA4, PTPN5, ZC4H2, LYPD6B, PSRC1, KCNA2, FBXL20, YPEL3,
GPR174, KLHL24, ARHGEF3, CTDSP2, TSC22D3, GRB7, KLF2, CAMK2B, MX2, ALDH2, KDM4E, NCF1, GZMA, UBE2H, TEC, PINK1, KDM4F, FBXO32, IL10, ARL4D, CD38, FRAT2, VWA3B, BATF3, IKZF3,
FHIT, TMEM231, ADORA2A, CCNG2, HSH2D, IFIT1, SCML4, ASAP1, TBX19, SERPINE2, ICA1, IKZF2, KLHL6, PGAP1, ST8SIA4, QPRT, MXD4, RSAD2, LTK, TNFRSF8, MX1, RILPL2, ICA1L, SLC6A19, ABCG2,
GPNMB, MANSC1, FKBPL, OTUD1, BCKDHA, CHN2, CTLA4, CCDC28A, TXNIP, TCP11L2, CREBRF, RDH12, TMEM171, SH2D1A, DGCR6L, NCF1C, TNFRSF13C, TBXA2R, SLC35F5, FGFR1, MAP1LC3A, RNF122, SLA, GFI1, ABHD4,
TBC1D4, ACSS1, ART4, TIGIT, SHLD1, ENPP1, ARHGEF18, FMO5, ABCG1, MYLIP, ITGAX, PCK2, TTC39C, BBC3, CD7, SLC43A1, BBS9, FAM117A, KLRC4-KLRK1, PLEK, SESN1, S1PR4, SMIM24, RNF125, ACSS2,
HRH2, ESM1, ST3GAL6, PML, IGHD, IGHM, CALCOCO1, TSPAN17, GLCCI1, IL18, PIWIL4, MFHAS1, TBC1D2, ABCB9, MT3, USP18, CCL5, CNGA1, SPATS2L, TUBB2B, FRAT1, SSC4D, ARRDC4, KLF8, SNTB1,
COX6B2, ALOX5AP, TCF7

Set: Upregulated in 5 day CD8 CTls PTPN1 KO
